GO term: vacuole fusion
Species: Macaca mulatta
Database: Gene Ontology annotations
Description: Merging of two or more vacuoles, or of vacuoles and vesicles within a cell to form a single larger vacuole.
Identifier: GO:0097576
Parent terms: is a vacuole organization; is a organelle fusion
Child terms with annotated genes: vacuole fusion, non-autophagic (2)
Aspect: biological process
Evidence codes: IBA biological aspect of ancestor

Genes annotated directly (1):
- VPS39 (VPS39 subunit of HOPS complex): involved in, IBA

Further genes annotated to more specific terms (2):
- VPS16 (VPS16 core subunit of CORVET and HOPS complexes)
- YKT6 (YKT6 v-SNARE homolog)
